Organism: Mus musculus
Source: miEAA, GO Annotations indirect mature

microRNAs (19):
- mmu-miR-340-5p
- mmu-miR-3473d
- mmu-miR-301b-3p
- mmu-miR-223-3p
- mmu-miR-200a-3p
- mmu-miR-30e-5p
- mmu-miR-7b-5p
- mmu-miR-674-5p
- mmu-miR-26a-5p
- mmu-miR-9-5p
- mmu-miR-149-5p
- mmu-miR-24-3p
- mmu-miR-124-3p
- mmu-miR-668-3p
- mmu-miR-181a-5p
- mmu-miR-541-5p
- mmu-miR-141-3p
- mmu-miR-184-3p
- mmu-miR-425-5p

microRNA set: lateral ventricle development (GO:0021670)
